Curated Gene Ontology annotations of one organism
Evidence codes: ISS sequence or structural similarity

calcium-dependent ATPase activity (molecular function, GO:0030899)
- APY (Apyrase): enables, ISS

nucleoside diphosphate phosphatase activity (molecular function, GO:0017110)
- APY: enables, ISS

Organism: Phlebotomus papatasi
